Organism: Rattus norvegicus
Source: Alliance of Genome Resources disease annotations
Evidence codes: IEA electronic annotation; IEP expression pattern

Associated genes (32):
- Ttc9 (tetratricopeptide repeat domain 9): implicated via orthology, IEA based on TTC9 (Hsa)
- Gal (galanin and GMAP prepropeptide): implicated via orthology, IEA based on GAL (Hsa)
- Ngf (nerve growth factor): implicated via orthology, IEA based on NGF (Hsa)
- Drd2 (dopamine receptor D2): implicated via orthology, IEA based on DRD2 (Hsa)
- Grk6 (G protein-coupled receptor kinase 6): marker via orthology, IEA based on GRK6 (Hsa)
- Ntsr1 (neurotensin receptor 1): implicated via orthology, IEA based on NTSR1 (Hsa)
- Grk2 (G protein-coupled receptor kinase 2): marker via orthology, IEA based on GRK2 (Hsa)
- Oprd1 (opioid receptor, delta 1): implicated via orthology, IEA based on OPRD1 (Hsa)
- Bmper (BMP-binding endothelial regulator): implicated via orthology, IEA based on BMPER (Hsa)
- C3 (complement C3): marker via orthology, IEA based on C3 (Hsa)
- Vegfa (vascular endothelial growth factor A): implicated via orthology, IEA based on VEGFA (Hsa)
- Arrb2 (arrestin, beta 2): marker via orthology, IEA based on ARRB2 (Hsa)
- Comt (catechol-O-methyltransferase): implicated via orthology, IEA based on COMT (Hsa)
- Avp (arginine vasopressin): marker via orthology, IEA based on AVP (Hsa)
- Abcb1a (ATP binding cassette subfamily B member 1A): implicated via orthology, IEA based on ABCB1 (Hsa)
- Pdyn (prodynorphin): implicated via orthology, IEA based on PDYN (Hsa)
- Cyp2d4 (cytochrome P450, family 2, subfamily d, polypeptide 4): implicated via orthology, IEA based on CYP2D6 (Hsa)
- Abcb1b (ATP-binding cassette, sub-family B member 1B): implicated via orthology, IEA based on ABCB1 (Hsa)
- Galr1 (galanin receptor 1): implicated via orthology, IEA based on GALR1 (Hsa)
- Oprk1 (opioid receptor, kappa 1): implicated via orthology, IEA based on OPRK1 (Hsa)
- Cyp2d3 (cytochrome P450, family 2, subfamily d, polypeptide 3): implicated via orthology, IEA based on CYP2D6 (Hsa)
- Nav3 (neuron navigator 3): implicated via orthology, IEA based on NAV3 (Hsa)
- Crp (C-reactive protein): marker via orthology, IEA based on CRP (Hsa)
- Pomc (proopiomelanocortin): marker via orthology, IEA based on POMC (Hsa)
- Cyp2d2 (cytochrome P450, family 2, subfamily d, polypeptide 2): implicated via orthology, IEA based on CYP2D6 (Hsa)
- Bdnf (brain-derived neurotrophic factor): marker via orthology, IEA based on BDNF (Hsa)
- Akt1 (AKT serine/threonine kinase 1): marker, IEP PMID:31071414
- Npy1r (neuropeptide Y receptor Y1): implicated via orthology, IEA based on NPY1R (Hsa)
- Ankk1 (ankyrin repeat and kinase domain containing 1): implicated via orthology, IEA based on ANKK1 (Hsa)
- C9 (complement C9): implicated via orthology, IEA based on C9 (Hsa)
- Cyp2d5 (cytochrome P450, family 2, subfamily d, polypeptide 5): implicated via orthology, IEA based on CYP2D6 (Hsa)
- Oprm1 (opioid receptor, mu 1): implicated via orthology, IEA based on OPRM1 (Hsa)

Further genes annotated to more specific terms (79):
- Abat (4-aminobutyrate aminotransferase)
- Ache (acetylcholinesterase)
- Adra1a (adrenoceptor alpha 1A)
- Adra2a (adrenoceptor alpha 2A)
- Ago2 (argonaute RISC catalytic component 2)
- Aldh2 (aldehyde dehydrogenase 2 family member)
- Ap2m1 (adaptor related protein complex 2 subunit mu 1)
- Arc (activity-regulated cytoskeleton-associated protein)
- Atp2b1 (ATPase plasma membrane Ca2+ transporting 1)
- Bax (BCL2 associated X, apoptosis regulator)
- Bche (butyrylcholinesterase)
- Bcl2 (BCL2, apoptosis regulator)
- Cartpt (CART prepropeptide)
- Chrm2 (cholinergic receptor, muscarinic 2)
- Cnr1 (cannabinoid receptor 1)
- Creb1 (cAMP responsive element binding protein 1)
- Crh (corticotropin releasing hormone)
- Crhbp (corticotropin releasing hormone binding protein)
- Crhr1 (corticotropin releasing hormone receptor 1)
- Ctnnb1 (catenin beta 1)
- Cyp2b1 (cytochrome P450, family 2, subfamily b, polypeptide 1)
- Cyp2b12 (cytochrome P450, family 2, subfamily b, polypeptide 12)
- Cyp2b14 (cytochrome P450, family 2, subfamily b, polypeptide 14)
- Cyp2b15 (cytochrome P450, family 2, subfamily b, polypeptide 15)
- Cyp2b2 (cytochrome P450, family 2, subfamily b, polypeptide 2)
- Cyp2b21 (cytochrome P450, family 2, subfamily b, polypeptide 21)
- Cyp2b3 (cytochrome P450, family 2, subfamily b, polypeptide 3)
- Cyp2c24 (cytochrome P450, family 2, subfamily c, polypeptide 24)
- Cyp2c55 (cytochrome P450, family 2, subfamily c, polypeptide 55)
- Cyp2c6 (cytochrome P450, family 2, subfamily C, polypeptide 6)
- Cyp2c66 (cytochrome P450, family 2, subfamily c, polypeptide 66)
- Dbi (diazepam binding inhibitor, acyl-CoA binding protein)
- Dlg4 (discs large MAGUK scaffold protein 4)
- Drd1 (dopamine receptor D1)
- Drd3 (dopamine receptor D3)
- Drd4 (dopamine receptor D4)
- Fadd (Fas associated via death domain)
- Fas (Fas cell surface death receptor)
- Fkbp5 (FKBP prolyl isomerase 5)
- Fos (Fos proto-oncogene, AP-1 transcription factor subunit)
- Fosb (FosB proto-oncogene, AP-1 transcription factor subunit)
- Gabbr1 (gamma-aminobutyric acid type B receptor subunit 1)
- Gabrb3 (gamma-aminobutyric acid type A receptor subunit beta 3)
- Gabrg2 (gamma-aminobutyric acid type A receptor subunit gamma 2)
- Gad1 (glutamate decarboxylase 1)
- Gad2 (glutamate decarboxylase 2)
- Gdnf (glial cell derived neurotrophic factor)
- Gria1 (glutamate ionotropic receptor AMPA type subunit 1)
- Gria2 (glutamate ionotropic receptor AMPA type subunit 2)
- Gria3 (glutamate ionotropic receptor AMPA type subunit 3)
- Grin1 (glutamate ionotropic receptor NMDA type subunit 1)
- Grin2a (glutamate ionotropic receptor NMDA type subunit 2A)
- Grin2b (glutamate ionotropic receptor NMDA type subunit 2B)
- Grm2 (glutamate metabotropic receptor 2)
- Grm5 (glutamate metabotropic receptor 5)
- Hcrt (hypocretin neuropeptide precursor)
- Htr3a (5-hydroxytryptamine receptor 3A)
- Il6 (interleukin 6)
- Kcnj6 (potassium inwardly-rectifying channel, subfamily J, member 6)
- LOC103691092 (cytochrome P450 2B9-like)
- Mapk1 (mitogen activated protein kinase 1)
- Mapk3 (mitogen activated protein kinase 3)
- Mc4r (melanocortin 4 receptor)
- Ncam1 (neural cell adhesion molecule 1)
- Nps (neuropeptide S)
- Npsr1 (neuropeptide S receptor 1)
- Npy5r (neuropeptide Y receptor Y5)
- Nr3c1 (nuclear receptor subfamily 3, group C, member 1)
- Nr3c2 (nuclear receptor subfamily 3, group C, member 2)
- Ntrk2 (neurotrophic receptor tyrosine kinase 2)
- Oprl1 (opioid related nociceptin receptor 1)
- Penk (proenkephalin)
- Pnoc (prepronociceptin)
- Slc6a3 (solute carrier family 6 member 3)
- Th (tyrosine hydroxylase)
- Tnf (tumor necrosis factor)
- Tph1 (tryptophan hydroxylase 1)
- Tph2 (tryptophan hydroxylase 2)
- Ttc12 (tetratricopeptide repeat domain 12)

Disease: opiate dependence
A drug dependence that involves the continued use of opiate drugs despite despite problems related to use of the substance.
Identifier: DOID:2559
Synonyms: Disorder, Opioid-Related; Narcotic Abuse; Narcotic Abuses; Narcotic Addiction; Narcotic Dependence; ODS1
Parent terms: is a Narcotic-Related Disorders; is a drug dependence
Child terms with annotated genes: morphine dependence (33); heroin dependence (75)
